GO Biological Process Annotations
Organism: Homo sapiens
Source: Harmonizome
curated annotations of genes with biological processes

## modulation by symbiont of host defense response
Any process in which an organism modulates the frequency, rate or extent of the defense response of its host, the response mounted by the host in response to the presence of the organism. The host is defined as the larger of the organisms involved in a symbiotic interaction. (Gene Ontology, GO_0052031)
Genes: SLC25A6, TGFB1, TLR2

## lymphocyte chemotaxis across high endothelial venule
The movement of a lymphocyte to cross a high endothelial venule in response to an external stimulus. (Gene Ontology, GO_0002518)
Genes: CXCL13

## regulation of dopamine receptor signaling pathway
Any process that modulates the frequency, rate or extent of a dopamine receptor signaling pathway activity. A dopamine receptor signaling pathway is the series of molecular signals generated as a consequence of a dopamine receptor binding to one of its physiological ligands. (Gene Ontology, GO_0060159)
Genes: CAV2, DRD2, DRD3, DTNBP1, LRRK2, PALM

## response to type iii interferon
Any process that results in a change in state or activity of a cell or an organism (in terms of movement, secretion, enzyme production, gene expression, etc.) as a result of a type III interferon stimulus. Interferon lambda is the only member of the type III interferon found so far. (Gene Ontology, GO_0034342)
Genes: IFNLR1

## regulation of hypoxia-inducible factor-1alpha signaling pathway
Any process that modulates the frequency, rate or extent of hypoxia-inducible factor-1alpha signaling pathway. (Gene Ontology, GO_1902071)
Genes: RWDD3

## regulation of glial cell line-derived neurotrophic factor secretion
Any process that modulates the frequency, rate or extent of glial cell line-derived neurotrophic factor secretion. (Gene Ontology, GO_1900166)
Genes: CD34, DRD2

## antigen processing and presentation of peptide antigen via mhc class ib
The process in which an antigen-presenting cell expresses peptide antigen in association with an MHC class Ib protein complex on its cell surface. The peptide antigen may originate from an endogenous or exogenous protein. Class Ib here refers to non-classical class I molecules, such as those of the HLA-E family. (Gene Ontology, GO_0002428)
Genes: ABCB5, B2M, HLA-E, TAP2

## regulation of adrenergic receptor signaling pathway
Any process that modulates the frequency, rate or extent of an adrenergic receptor signaling pathway activity. An adrenergic receptor signaling pathway is the series of molecular signals generated as a consequence of an adrenergic receptor binding to one of its physiological ligands. (Gene Ontology, GO_0071877)
Genes: ADRA2A, ARRDC3, ATP2B4, GSK3A, NOS1, RGS2

## transforming growth factor beta receptor complex assembly
The aggregation, arrangement and bonding together of a ligand-bound type II transforming growth factor beta (TGF-beta) receptor dimer with a type I TGF-beta receptor dimer, following ligand binding, to form a heterotetrameric TGF-beta receptor complex. (Gene Ontology, GO_0007181)
Genes: EID2, FMOD, TGFBR3

## regulation of protein serine/threonine phosphatase activity
Any process that modulates the frequency, rate or extent of protein serine/threonine phosphatase activity: catalysis of the reaction: protein serine/threonine phosphate + H2O = protein serine/threonine + phosphate. (Gene Ontology, GO_0080163)
Genes: PPP4R4

## bundle of his cell-purkinje myocyte adhesion involved in cell communication
The attachment of a bundle of His cell to a Purkinje myocyte via adhesion molecules that results in the cells being juxtaposed so that they can communicate. (Gene Ontology, GO_0086073)
Genes: CTNNA3, DSC2, DSG2, DSP, JUP, PKP2

## negative regulation of hepatocyte growth factor receptor signaling pathway
Any process that stops, prevents or reduces the frequency, rate or extent of hepatocyte growth factor receptor signaling pathway. (Gene Ontology, GO_1902203)
Genes: ADAMTS12

## induction by organism of immune response of other organism involved in symbiotic interaction
Any process in which an organism activates the immune response of a second organism, where the two organisms are in a symbiotic interaction. The immune response is any immune system process that functions in the calibrated response of an organism to a potential internal or invasive threat. (Gene Ontology, GO_0052558)
Genes: TLR2

## bmp signaling pathway involved in ureter morphogenesis
A series of molecular signals initiated by the binding of a member of the BMP (bone morphogenetic protein) family to a receptor on the surface of a target cell, which contributes to the shaping of the ureter. The ureter is a tube that extends from the kidney to the bladder. (Gene Ontology, GO_0061149)
Genes: BMP4

## positive regulation of chemokine-mediated signaling pathway
Any process that increases the rate, frequency or extent of the series of molecular events generated as a consequence of a chemokine binding to a cell surface receptor. (Gene Ontology, GO_0070101)
Genes: EDN1, HIF1A, TREM2

## positive regulation of mitochondrial dna metabolic process
Any process that activates or increases the frequency, rate or extent of mitochondrial DNA metabolic process. (Gene Ontology, GO_1901860)
Genes: PPARGC1A, STOML2

## positive regulation of oxidative stress-induced neuron intrinsic apoptotic signaling pathway
Any process that activates or increases the frequency, rate or extent of oxidative stress-induced neuron intrinsic apoptotic signaling pathway. (Gene Ontology, GO_1903378)
Genes: FBXW7, MCL1, PRKN

## negative regulation of metanephric s-shaped body morphogenesis
Any process that stops, prevents, or reduces the frequency, rate or extent of metanephric S-shaped body morphogenesis. (Gene Ontology, GO_2000005)
Genes: BMP4

## negative regulation of protein glycosylation in golgi
Any process that decreases the rate, frequency, or extent of the addition of a carbohydrate or carbohydrate derivative unit to a protein amino acid in any compartment of the Golgi apparatus. (Gene Ontology, GO_0090285)
Genes: ACER2, TMEM59

## positive regulation of neutrophil mediated killing of symbiont cell
Any process that increases the frequency, rate or extent of the directed killing of a symbiont target cell by a neutrophil. (Gene Ontology, GO_0070961)
Genes: F2RL1

## regulation of t cell mediated immune response to tumor cell
Any process that modulates the frequency, rate, or extent of a T cell mediated immune response to tumor cell. (Gene Ontology, GO_0002840)
Genes: HSPD1

## regulation of retrograde vesicle-mediated transport, golgi to er
Any process that modulates the frequency, rate or extent of retrograde vesicle-mediated transport, Golgi to ER. (Gene Ontology, GO_2000156)
Genes: BET1L, RAB33B

## transcription of nuclear large rrna transcript from rna polymerase i promoter
The synthesis of the large ribosomal RNA (rRNA) transcript which encodes several rRNAs, e.g. in mammals 28S, 18S and 5.8S, from a nuclear DNA template transcribed by RNA polymerase I. (Gene Ontology, GO_0042790)
Genes: TCOF1

## negative regulation of skeletal muscle satellite cell proliferation
Any process that stops, prevents or reduces the frequency, rate or extent of satellite cell proliferation. (Gene Ontology, GO_1902723)
Genes: MSTN, SIX5

## regulation of low-density lipoprotein particle receptor catabolic process
Any process that modulates the frequency, rate or extent of the chemical reactions and pathways resulting in the breakdown of low-density lipoprotein particle receptors. (Gene Ontology, GO_0032803)
Genes: ANXA2, APOE, FURIN, MYLIP, PCSK9

## radial glia guided migration of cerebellar granule cell
The inward migration of postmitotic granule cells along a radial glial cell from the external granule layer to the internal granule cell layer. (Gene Ontology, GO_0021933)
Genes: CEND1, ULK1

## canonical wnt signaling pathway involved in neural crest cell differentiation
The series of molecular signals initiated by binding of a Wnt protein to a frizzled family receptor on the surface of the target cell, followed by propagation of the signal via beta-catenin, and ending with a change in transcription of target genes involved in neural crest cell differentiation. (Gene Ontology, GO_0044335)
Genes: LRP6, WNT8A

## forebrain ventricular zone progenitor cell division
The mitotic division of a basal progenitor giving rise to two neurons. (Gene Ontology, GO_0021869)
Genes: DCT, DIXDC1, FGFR1, FGFR2, POU3F2, POU3F3

## spinal cord ventral commissure morphogenesis
The process in which the anatomical structures of the spinal cord ventral commissure are generated and organized. (Gene Ontology, GO_0021965)
Genes: DCC, GLI2

## maintenance of protein location in extracellular region
Any process in which a protein is maintained in a specific location within the extracellular region and is prevented from moving elsewhere. (Gene Ontology, GO_0071694)
Genes: CER1, FBN1, FBN2, LTBP1

